endonuclease activity
Candida albicans SC5314, Gene Ontology annotations

Catalysis of the cleavage of ester linkages within nucleic acids by creating internal breaks.

Identifier: GO:0004519
Parent terms: is a nuclease activity
Child terms with annotated genes: DNA endonuclease activity (17); RNA endonuclease activity (36)
Aspect: molecular function
Evidence codes: IBA biological aspect of ancestor; IEA electronic annotation

Genes annotated directly (1):
- CAALFM_C112350WA (exosome catalytic subunit): enables, IBA

Genes annotated directly: enables, IEA (6):
CM_00340W, CM_00240W, CM_00220W, CM_00250W, CM_00230W, APN2

Further genes annotated to more specific terms (51):
AGO1 APN1 CAALFM_C111960CA CAALFM_C112480WA CAALFM_C112610WA CAALFM_C113770CA CAALFM_C205670CA CAALFM_C206230WA CAALFM_C300300WA CAALFM_C300420WA CAALFM_C302750WA CAALFM_C400740WA CAALFM_C406840WA CAALFM_C500230CA CAALFM_C500280CA CAALFM_C504260WA CAALFM_C600540WA CAALFM_C602880WA CAALFM_C603260WA CAALFM_CR04560CA CAALFM_CR05010WA CAALFM_CR09330CA CCE1 CDL1 DBR1
DCR1 DNA2 DOM34 EXO1 FPG1 HBR3 IRE1 KEM1 MRE11 MRPL3 NTG1 POP3 RAD1 RAD10 RAD2 RBT7 RCL1 RNH1 RNH35 RNY11 RPR1 SEN15 SEN2 SPO11 VHR1
ZCF27
